Gene set: Endometrial Neoplasms
Species: Homo sapiens
Database: Enrichr library GeDiPNet 2023
Set type: genes associated with a disease
Resource: http://gedipnet.bicnirrh.res.in/

Genes (88):
ABCC9, AKR1B1, AKR1B10, AKR1C1, AKR1C3, ARID1A, ATXN2, BAP1, BIRC5, BMPR1A, CCL2, CCND1, CDH1, CDKN1B, CDKN1C, CHD4, CHFR, CLEC3A, CSF3, CTNNB1, CXCL8, CYP11A1, DCN, ECT2L, EP300,
ESR1, ESR2, EZH2, FAM182A, FBXW7, FGFR2, FLI1, HMGA1, HNF1B, HOXA10, HOXA11, HOXB9, HSD17B2, IGF1R, INHBA, JAZF1, KRAS, LASP1, LSAMP, MAP3K4, MIR200C, MLH3, MSH3, MSH6, MTHFR,
MYC, NAB2, NFE2L2, NRIP1, PAWR, PGR, PLXNA3, POLD1, PRKAR1A, PROM1, PTEN, RETREG3, RNF144B, RNF43, RNGTT, RPS20, SCAF8, SEMA3B, SEMA3F, SEMA4A, SH2B3, SIX1, SMAD3, SOCS3, SPOP,
SRD5A2, SRSF10, STAR, STAT6, STK11, SULT2B1, SUZ12, TDP2, TMTC1, TNFSF10, TSPYL2, VEGFA, ZEB1
